# beta-N-acetylhexosaminidase activity

Organism: Sus scrofa
Source: Gene Ontology annotations
Aspect: molecular function
Evidence codes: IBA biological aspect of ancestor; IEA electronic annotation; ISS sequence or structural similarity

Catalysis of the hydrolysis of terminal non-reducing N-acetyl-D-hexosamine residues in N-acetyl-beta-D-hexosaminides.

Genes annotated directly (4):
- HEXA (hexosaminidase subunit alpha): enables, IEA; IBA
- HEXB (hexosaminidase subunit beta): enables, IEA; ISS; IBA
- GM2A (ganglioside GM2 activator): enables, IEA
- HEXD (hexosaminidase D): enables, IEA

Identifier: GO:0004563
Parent terms: is a hexosaminidase activity
